intrinsic apoptotic signaling pathway in response to DNA damage (GO:0008630)
Homo sapiens, miEAA, GO Annotations indirect mature

microRNAs (822):
hsa-miR-6792-5p, hsa-miR-6130, hsa-miR-4436b-3p, hsa-miR-6879-5p, hsa-miR-9-5p, hsa-miR-548v, hsa-miR-4502, hsa-miR-4731-5p, hsa-miR-6778-3p, hsa-miR-608, hsa-miR-1-3p, hsa-miR-6780a-5p, hsa-miR-4680-5p, hsa-miR-3120-3p, hsa-miR-3613-3p, hsa-miR-6798-5p, hsa-miR-4311, hsa-miR-6891-5p, hsa-miR-548n, hsa-miR-298, hsa-miR-374a-5p, hsa-miR-20b-5p, hsa-miR-548aq-5p, hsa-miR-4270, hsa-miR-5695,
hsa-miR-93-3p, hsa-miR-6769a-3p, hsa-miR-340-5p, hsa-miR-7848-3p, hsa-miR-520e-3p, hsa-miR-30b-3p, hsa-miR-8063, hsa-miR-1914-3p, hsa-miR-1321, hsa-miR-4638-5p, hsa-miR-4313, hsa-miR-5589-5p, hsa-miR-6759-3p, hsa-miR-363-3p, hsa-miR-5586-3p, hsa-miR-1185-2-3p, hsa-miR-6735-5p, hsa-miR-214-3p, hsa-miR-1252-3p, hsa-miR-519a-3p, hsa-miR-302d-3p, hsa-miR-572, hsa-miR-3612, hsa-miR-3133, hsa-miR-6752-5p,
hsa-miR-1913, hsa-miR-6746-5p, hsa-miR-548au-5p, hsa-miR-4781-5p, hsa-miR-302a-3p, hsa-miR-5692a, hsa-miR-92b-5p, hsa-miR-223-3p, hsa-miR-6754-5p, hsa-miR-7152-3p, hsa-miR-6755-5p, hsa-miR-877-3p, hsa-miR-18b-5p, hsa-miR-619-5p, hsa-miR-4766-5p, hsa-miR-3942-3p, hsa-miR-149-5p, hsa-miR-509-3-5p, hsa-miR-4736, hsa-miR-548ah-5p, hsa-miR-142-3p, hsa-miR-6893-5p, hsa-miR-3680-5p, hsa-miR-525-5p, hsa-miR-34a-3p,
hsa-miR-7702, hsa-miR-4784, hsa-miR-20a-5p, hsa-miR-1227-5p, hsa-miR-7114-3p, hsa-miR-3609, hsa-miR-4722-5p, hsa-miR-363-5p, hsa-miR-140-5p, hsa-miR-6871-3p, hsa-miR-1255b-5p, hsa-miR-3127-5p, hsa-miR-7159-3p, hsa-miR-6739-5p, hsa-miR-7113-5p, hsa-miR-6833-3p, hsa-miR-6872-3p, hsa-miR-449b-5p, hsa-miR-5000-3p, hsa-miR-383-5p, hsa-miR-6722-3p, hsa-miR-148a-3p, hsa-miR-4718, hsa-miR-19a-3p, hsa-miR-4711-5p,
hsa-miR-24-3p, hsa-let-7f-2-3p, hsa-miR-4418, hsa-miR-4695-5p, hsa-miR-4739, hsa-miR-455-3p, hsa-miR-548c-5p, hsa-miR-1207-5p, hsa-miR-326, hsa-miR-34b-5p, hsa-miR-376c-3p, hsa-miR-6807-5p, hsa-let-7c-5p, hsa-miR-30c-5p, hsa-miR-708-3p, hsa-miR-5694, hsa-miR-5197-3p, hsa-miR-4295, hsa-miR-6829-3p, hsa-miR-5193, hsa-let-7g-5p, hsa-miR-3192-3p, hsa-miR-8071, hsa-miR-221-3p, hsa-miR-33a-3p,
hsa-miR-151a-3p, hsa-miR-129-5p, hsa-miR-302c-5p, hsa-miR-216a-3p, hsa-miR-186-5p, hsa-miR-3175, hsa-miR-5787, hsa-miR-3652, hsa-miR-548au-3p, hsa-miR-6889-3p, hsa-miR-4308, hsa-miR-181c-5p, hsa-miR-4438, hsa-miR-330-3p, hsa-miR-373-3p, hsa-miR-5011-3p, hsa-miR-1182, hsa-miR-4768-5p, hsa-miR-4760-3p, hsa-miR-6799-5p, hsa-miR-423-5p, hsa-miR-4436a, hsa-miR-4635, hsa-miR-193a-3p, hsa-miR-4318,
hsa-miR-4649-3p, hsa-miR-7854-3p, hsa-miR-548ar-5p, hsa-miR-615-3p, hsa-miR-4693-5p, hsa-miR-7515, hsa-miR-5591-5p, hsa-miR-6721-5p, hsa-miR-499a-5p, hsa-miR-939-5p, hsa-miR-454-3p, hsa-miR-3165, hsa-miR-8087, hsa-miR-6716-5p, hsa-miR-125a-5p, hsa-miR-148b-5p, hsa-miR-548ak, hsa-miR-4310, hsa-miR-1255a, hsa-miR-3662, hsa-miR-4666b, hsa-miR-125a-3p, hsa-miR-378a-3p, hsa-miR-373-5p, hsa-miR-6758-5p,
hsa-miR-503-5p, hsa-miR-3664-3p, hsa-miR-6842-3p, hsa-miR-6783-5p, hsa-miR-4450, hsa-miR-4427, hsa-miR-331-3p, hsa-miR-6727-3p, hsa-miR-149-3p, hsa-miR-520b-3p, hsa-miR-6829-5p, hsa-miR-4680-3p, hsa-miR-29c-3p, hsa-miR-6870-5p, hsa-miR-6864-5p, hsa-miR-605-3p, hsa-miR-548as-5p, hsa-miR-367-3p, hsa-miR-6845-3p, hsa-miR-103a-3p, hsa-miR-4507, hsa-miR-1273h-5p, hsa-miR-6512-3p, hsa-miR-6745, hsa-miR-922,
hsa-miR-224-5p, hsa-miR-375-3p, hsa-miR-6884-3p, hsa-miR-762, hsa-miR-548h-5p, hsa-miR-101-5p, hsa-miR-6766-5p, hsa-miR-30c-2-3p, hsa-miR-6841-3p, hsa-miR-548d-5p, hsa-miR-98-5p, hsa-miR-761, hsa-miR-5582-5p, hsa-miR-324-3p, hsa-miR-449b-3p, hsa-miR-30a-3p, hsa-miR-329-3p, hsa-miR-660-3p, hsa-miR-6797-5p, hsa-miR-185-3p, hsa-miR-483-3p, hsa-miR-4722-3p, hsa-miR-299-3p, hsa-miR-4467, hsa-miR-3680-3p,
hsa-miR-3940-3p, hsa-miR-4747-3p, hsa-miR-1185-5p, hsa-miR-3689a-3p, hsa-miR-545-5p, hsa-miR-548i, hsa-miR-3179, hsa-miR-4632-5p, hsa-miR-142-5p, hsa-miR-211-3p, hsa-miR-4446-3p, hsa-miR-6856-5p, hsa-miR-6892-5p, hsa-miR-548at-5p, hsa-miR-6866-5p, hsa-miR-6762-5p, hsa-miR-888-3p, hsa-miR-519d-3p, hsa-miR-1228-3p, hsa-miR-8485, hsa-miR-6499-3p, hsa-miR-8064, hsa-miR-129-2-3p, hsa-miR-4698, hsa-miR-101-3p,
hsa-miR-6862-5p, hsa-miR-892a, hsa-miR-3665, hsa-miR-7-5p, hsa-miR-1307-3p, hsa-miR-6894-5p, hsa-miR-6072, hsa-miR-4668-5p, hsa-miR-5187-3p, hsa-miR-6747-3p, hsa-miR-4435, hsa-miR-31-5p, hsa-miR-5682, hsa-miR-548q, hsa-miR-122-5p, hsa-miR-6504-3p, hsa-miR-4465, hsa-miR-3621, hsa-miR-4688, hsa-miR-30d-5p, hsa-miR-599, hsa-miR-4429, hsa-miR-4275, hsa-miR-4428, hsa-miR-562,
hsa-miR-767-5p, hsa-miR-409-3p, hsa-miR-1275, hsa-miR-1976, hsa-miR-3173-3p, hsa-miR-4509, hsa-miR-498-5p, hsa-miR-877-5p, hsa-miR-6840-3p, hsa-miR-3145-5p, hsa-miR-4768-3p, hsa-miR-146a-5p, hsa-miR-6081, hsa-miR-548f-5p, hsa-miR-448, hsa-miR-6845-5p, hsa-miR-15b-5p, hsa-miR-302e, hsa-miR-381-3p, hsa-miR-3679-5p, hsa-miR-4468, hsa-miR-195-5p, hsa-miR-4749-3p, hsa-miR-4799-3p, hsa-miR-19b-3p,
hsa-miR-7157-5p, hsa-miR-130b-3p, hsa-miR-1180-5p, hsa-miR-328-5p, hsa-miR-6787-5p, hsa-miR-4773, hsa-miR-548o-5p, hsa-miR-5583-3p, hsa-miR-3929, hsa-miR-133b, hsa-miR-450b-5p, hsa-miR-3671, hsa-miR-128-3p, hsa-miR-3144-3p, hsa-miR-548ad-5p, hsa-miR-4262, hsa-miR-4257, hsa-miR-205-3p, hsa-miR-7160-5p, hsa-miR-595, hsa-miR-212-3p, hsa-miR-3622a-3p, hsa-miR-4498, hsa-miR-765, hsa-miR-98-3p,
hsa-miR-588, hsa-miR-6731-5p, hsa-miR-3121-3p, hsa-miR-105-5p, hsa-miR-4283, hsa-miR-133a-3p, hsa-miR-548g-5p, hsa-miR-1343-5p, hsa-miR-5197-5p, hsa-miR-1910-3p, hsa-miR-100-5p, hsa-miR-196b-5p, hsa-miR-5089-5p, hsa-miR-99b-3p, hsa-miR-302b-3p, hsa-miR-29a-3p, hsa-miR-1227-3p, hsa-miR-3617-5p, hsa-miR-219b-3p, hsa-miR-587, hsa-miR-1284, hsa-miR-6765-3p, hsa-miR-519c-3p, hsa-miR-1265, hsa-miR-6755-3p,
hsa-miR-5000-5p, hsa-miR-1287-3p, hsa-miR-4510, hsa-miR-296-5p, hsa-miR-27a-3p, hsa-miR-7849-3p, hsa-miR-582-5p, hsa-miR-378a-5p, hsa-miR-124-3p, hsa-miR-548ap-5p, hsa-miR-8085, hsa-miR-215-5p, hsa-miR-8067, hsa-miR-301a-3p, hsa-miR-1909-3p, hsa-miR-24-2-5p, hsa-miR-6074, hsa-miR-3689b-3p, hsa-miR-6858-5p, hsa-miR-4665-5p, hsa-miR-4515, hsa-miR-5007-3p, hsa-miR-6133, hsa-miR-890, hsa-miR-6837-5p,
hsa-miR-6802-5p, hsa-let-7b-3p, hsa-miR-193b-3p, hsa-miR-6827-5p, hsa-miR-4517, hsa-miR-1915-5p, hsa-miR-6506-5p, hsa-miR-2467-3p, hsa-miR-4764-5p, hsa-miR-1468-3p, hsa-miR-141-3p, hsa-miR-5194, hsa-miR-221-5p, hsa-miR-4779, hsa-miR-7155-3p, hsa-miR-5697, hsa-miR-6718-5p, hsa-miR-548bb-5p, hsa-miR-4454, hsa-miR-130a-3p, hsa-miR-4726-3p, hsa-miR-335-5p, hsa-miR-1264, hsa-miR-136-5p, hsa-miR-4653-3p,
hsa-miR-92b-3p, hsa-miR-8084, hsa-miR-641, hsa-miR-26b-5p, hsa-miR-181a-5p, hsa-miR-6825-5p, hsa-miR-520c-3p, hsa-miR-632, hsa-miR-4789-5p, hsa-miR-6846-5p, hsa-miR-4776-5p, hsa-miR-522-3p, hsa-miR-625-5p, hsa-miR-4676-5p, hsa-miR-3161, hsa-miR-548b-3p, hsa-miR-208a-3p, hsa-miR-6763-5p, hsa-miR-6778-5p, hsa-miR-7110-5p, hsa-miR-4749-5p, hsa-miR-6738-5p, hsa-miR-4251, hsa-let-7a-5p, hsa-miR-650,
hsa-miR-6732-5p, hsa-miR-125b-5p, hsa-miR-575, hsa-miR-451a, hsa-miR-6515-5p, hsa-miR-6734-5p, hsa-miR-4474-5p, hsa-miR-320a-3p, hsa-miR-4762-3p, hsa-miR-3675-5p, hsa-miR-26a-1-3p, hsa-miR-6797-3p, hsa-miR-6770-5p, hsa-miR-4694-3p, hsa-miR-6749-3p, hsa-miR-8080, hsa-miR-224-3p, hsa-miR-548x-5p, hsa-miR-509-5p, hsa-miR-432-5p, hsa-miR-181b-5p, hsa-miR-4506, hsa-miR-182-5p, hsa-miR-4689, hsa-miR-526b-3p,
hsa-miR-421, hsa-miR-1469, hsa-miR-6132, hsa-miR-128-1-5p, hsa-miR-4508, hsa-miR-1245b-3p, hsa-miR-570-3p, hsa-miR-5003-3p, hsa-miR-6073, hsa-miR-548u, hsa-miR-548b-5p, hsa-miR-6889-5p, hsa-miR-3141, hsa-miR-4652-5p, hsa-miR-520a-3p, hsa-miR-4293, hsa-miR-96-5p, hsa-miR-302c-3p, hsa-miR-92a-2-5p, hsa-miR-6791-5p, hsa-miR-5688, hsa-miR-30b-5p, hsa-miR-4685-5p, hsa-miR-34a-5p, hsa-miR-548am-5p,
hsa-miR-6852-3p, hsa-miR-3187-3p, hsa-miR-148b-3p, hsa-miR-1296-5p, hsa-miR-1279, hsa-miR-4452, hsa-miR-4292, hsa-miR-4434, hsa-miR-1250-3p, hsa-miR-4666a-3p, hsa-miR-3184-5p, hsa-miR-198, hsa-miR-520a-5p, hsa-miR-3184-3p, hsa-miR-181d-5p, hsa-miR-4457, hsa-miR-6777-5p, hsa-miR-4525, hsa-miR-2053, hsa-miR-3150a-3p, hsa-miR-6770-3p, hsa-miR-32-5p, hsa-miR-4300, hsa-miR-1827, hsa-miR-21-5p,
hsa-miR-557, hsa-miR-3943, hsa-miR-17-3p, hsa-miR-6754-3p, hsa-miR-3679-3p, hsa-miR-548ay-5p, hsa-miR-4472, hsa-miR-139-5p, hsa-miR-3691-3p, hsa-miR-4691-3p, hsa-miR-4526, hsa-miR-4710, hsa-miR-3150b-3p, hsa-miR-324-5p, hsa-miR-153-5p, hsa-miR-548ab, hsa-miR-135a-5p, hsa-miR-502-5p, hsa-miR-3158-5p, hsa-miR-3909, hsa-miR-583, hsa-miR-200c-3p, hsa-miR-92a-3p, hsa-miR-4284, hsa-miR-3919,
hsa-miR-495-3p, hsa-miR-6757-5p, hsa-miR-6873-5p, hsa-miR-4723-5p, hsa-miR-23b-3p, hsa-miR-6839-5p, hsa-miR-8070, hsa-miR-6805-5p, hsa-miR-7843-5p, hsa-miR-4253, hsa-miR-302d-5p, hsa-miR-6771-3p, hsa-miR-616-5p, hsa-miR-4288, hsa-miR-4724-5p, hsa-miR-320b, hsa-miR-16-1-3p, hsa-miR-4750-3p, hsa-miR-4999-5p, hsa-miR-766-3p, hsa-miR-874-5p, hsa-let-7g-3p, hsa-miR-17-5p, hsa-miR-892b, hsa-miR-203b-5p,
hsa-miR-5588-5p, hsa-miR-125b-2-3p, hsa-miR-519b-3p, hsa-miR-143-3p, hsa-let-7f-1-3p, hsa-miR-15a-5p, hsa-miR-1249-5p, hsa-miR-4701-5p, hsa-miR-4516, hsa-miR-3619-3p, hsa-miR-1272, hsa-miR-34c-5p, hsa-miR-6129, hsa-miR-520h, hsa-miR-302b-5p, hsa-miR-6508-5p, hsa-miR-569, hsa-miR-543, hsa-miR-548j-5p, hsa-miR-4425, hsa-miR-3606-5p, hsa-miR-876-3p, hsa-miR-4447, hsa-miR-34b-3p, hsa-miR-4424,
hsa-miR-561-3p, hsa-miR-7153-3p, hsa-miR-4478, hsa-miR-3605-5p, hsa-miR-4796-3p, hsa-miR-4433a-3p, hsa-miR-596, hsa-miR-2113, hsa-miR-320c, hsa-miR-29b-3p, hsa-miR-301b-3p, hsa-miR-6883-5p, hsa-miR-3153, hsa-miR-6836-3p, hsa-miR-484, hsa-miR-6865-5p, hsa-miR-657, hsa-miR-6720-5p, hsa-miR-548s, hsa-miR-186-3p, hsa-miR-5001-5p, hsa-miR-507, hsa-miR-378j, hsa-miR-548y, hsa-miR-5187-5p,
hsa-miR-559, hsa-miR-6891-3p, hsa-miR-6774-5p, hsa-miR-30e-3p, hsa-miR-3678-3p, hsa-miR-8068, hsa-miR-6126, hsa-miR-429, hsa-miR-200b-3p, hsa-miR-6849-3p, hsa-miR-6877-5p, hsa-miR-222-3p, hsa-miR-5010-5p, hsa-miR-1908-5p, hsa-miR-1972, hsa-miR-6788-5p, hsa-miR-92a-1-5p, hsa-miR-3689c, hsa-miR-940, hsa-miR-1306-5p, hsa-miR-4706, hsa-miR-30e-5p, hsa-miR-6836-5p, hsa-miR-412-3p, hsa-miR-665,
hsa-miR-6777-3p, hsa-miR-192-5p, hsa-miR-7111-3p, hsa-miR-4999-3p, hsa-miR-4430, hsa-miR-873-5p, hsa-miR-4756-5p, hsa-miR-25-3p, hsa-miR-6884-5p, hsa-miR-320d, hsa-miR-423-3p, hsa-miR-488-3p, hsa-miR-512-3p, hsa-miR-339-5p, hsa-miR-4518, hsa-miR-630, hsa-miR-6874-3p, hsa-miR-4650-5p, hsa-miR-4763-3p, hsa-miR-6736-3p, hsa-miR-4634, hsa-miR-5684, hsa-miR-372-5p, hsa-miR-27b-3p, hsa-miR-1197,
hsa-miR-1537-5p, hsa-miR-494-3p, hsa-miR-504-5p, hsa-miR-1233-5p, hsa-miR-33b-5p, hsa-miR-548a-5p, hsa-miR-5192, hsa-miR-6808-5p, hsa-miR-365a-3p, hsa-miR-187-5p, hsa-miR-486-3p, hsa-miR-9-3p, hsa-miR-16-5p, hsa-miR-15a-3p, hsa-miR-144-3p, hsa-miR-3622b-5p, hsa-miR-3925-3p, hsa-miR-6791-3p, hsa-miR-211-5p, hsa-miR-708-5p, hsa-miR-5698, hsa-miR-513a-5p, hsa-miR-4511, hsa-miR-30a-5p, hsa-miR-4709-3p,
hsa-miR-106a-5p, hsa-miR-372-3p, hsa-miR-3690, hsa-miR-4744, hsa-miR-580-3p, hsa-miR-5703, hsa-miR-1915-3p, hsa-miR-6743-5p, hsa-miR-6771-5p, hsa-miR-8073, hsa-miR-302f, hsa-miR-6127, hsa-miR-3132, hsa-miR-4451, hsa-miR-5008-5p, hsa-miR-6838-3p, hsa-let-7a-3p, hsa-miR-1257, hsa-miR-3199, hsa-miR-3622b-3p, hsa-miR-5587-5p, hsa-miR-30c-1-3p, hsa-miR-548w, hsa-miR-3154, hsa-miR-126-3p,
hsa-miR-106b-5p, hsa-miR-887-5p, hsa-miR-339-3p, hsa-miR-206, hsa-miR-661, hsa-miR-93-5p, hsa-miR-744-5p, hsa-miR-920, hsa-miR-7150, hsa-miR-548an, hsa-miR-4728-5p, hsa-miR-4475, hsa-miR-7151-3p, hsa-miR-4745-5p, hsa-miR-6076, hsa-miR-1324, hsa-miR-6809-3p, hsa-miR-4505, hsa-miR-7106-5p, hsa-miR-4753-3p, hsa-miR-342-3p, hsa-miR-1231, hsa-miR-4804-5p, hsa-miR-20b-3p, hsa-miR-18a-3p,
hsa-miR-3940-5p, hsa-miR-4790-3p, hsa-miR-1266-5p, hsa-miR-3688-5p, hsa-miR-96-3p, hsa-miR-128-2-5p, hsa-miR-4460, hsa-miR-4537, hsa-let-7a-2-3p, hsa-miR-655-3p, hsa-miR-218-5p, hsa-miR-362-3p, hsa-miR-3136-3p, hsa-miR-6090, hsa-miR-6842-5p, hsa-miR-8065, hsa-miR-4756-3p, hsa-miR-663a, hsa-miR-6756-5p, hsa-miR-512-5p, hsa-miR-3660, hsa-miR-30d-3p, hsa-miR-203a-3p, hsa-miR-548aj-5p, hsa-miR-184,
hsa-miR-7845-5p, hsa-miR-8057, hsa-miR-6753-5p, hsa-miR-497-5p, hsa-miR-10a-5p, hsa-miR-1297, hsa-miR-6733-5p, hsa-miR-548ae-5p, hsa-miR-377-3p, hsa-miR-1185-1-3p, hsa-miR-5590-3p, hsa-miR-6878-5p, hsa-miR-6880-5p, hsa-miR-1286, hsa-miR-4524a-3p, hsa-let-7b-5p, hsa-miR-26a-5p, hsa-miR-155-5p, hsa-miR-485-5p, hsa-miR-6511a-5p, hsa-miR-4803, hsa-miR-491-5p, hsa-miR-885-3p, hsa-miR-520g-3p, hsa-miR-6757-3p,
hsa-miR-371b-5p, hsa-miR-548aw, hsa-miR-6858-3p, hsa-miR-4735-3p, hsa-miR-6848-5p, hsa-miR-520d-3p, hsa-miR-153-3p, hsa-miR-361-3p, hsa-miR-4524b-3p, hsa-miR-3666, hsa-miR-374c-5p, hsa-miR-371a-5p, hsa-miR-4280, hsa-miR-6726-5p, hsa-miR-6785-5p, hsa-miR-518a-5p, hsa-miR-4492, hsa-miR-1251-5p, hsa-miR-190b-5p, hsa-miR-6787-3p, hsa-miR-4720-5p, hsa-miR-1289, hsa-miR-18a-5p, hsa-miR-6779-5p, hsa-miR-4441,
hsa-miR-204-5p, hsa-miR-3681-3p, hsa-miR-193a-5p, hsa-miR-208b-3p, hsa-miR-449a, hsa-miR-4651, hsa-miR-6165, hsa-miR-6815-5p, hsa-miR-197-5p, hsa-miR-200a-3p, hsa-miR-889-3p, hsa-miR-7853-5p, hsa-miR-10b-5p, hsa-miR-8052, hsa-miR-7161-5p, hsa-miR-7111-5p, hsa-miR-205-5p, hsa-miR-4323, hsa-miR-4712-3p, hsa-miR-4481, hsa-miR-300, hsa-miR-2392
